CAAAGCA
Mus musculus, miEAA, miRBase Seed family mature

microRNAs (2):
mmu-miR-6240 mmu-miR-330-3p
